Organism: Canis lupus familiaris
Source: Gene Ontology annotations
Aspect: molecular function
Further genes annotated only to more specific terms: 358
Evidence codes: IEA electronic annotation

Genes annotated directly: enables, IEA (17):
- GNA13 (G protein subunit alpha 13)
- GNAQ (G protein subunit alpha q)
- GNAI1 (G protein subunit alpha i1)
- GNAI2 (G protein subunit alpha i2)
- GNAO1 (G protein subunit alpha o1)
- GNAT3 (G protein subunit alpha transducin 3)
- GNAT1 (G protein subunit alpha transducin 1)
- GNA12 (G protein subunit alpha 12)
- GNAZ (G protein subunit alpha z)
- RAB5A (RAB5A, member RAS oncogene family)
- GNAS (GNAS complex locus)
- GNAT2 (G protein subunit alpha transducin 2)
- GNAI3 (G protein subunit alpha i3)
- GNA11 (G protein subunit alpha 11)
- GNAL (G protein subunit alpha L)
- GNA15 (G protein subunit alpha 15)
- GNA14 (G protein subunit alpha 14)

GO term: guanyl nucleotide binding
Binding to a guanyl nucleotide, consisting of guanosine esterified with (ortho)phosphate.
Identifier: GO:0019001
Parent terms: is a purine nucleotide binding
Child terms with annotated genes: guanyl deoxyribonucleotide binding (1); guanyl ribonucleotide binding (374)
